Organism: Gallus gallus
Source: Gene Ontology annotations
Aspect: biological process
Evidence codes: IBA biological aspect of ancestor; IEA electronic annotation

Genes annotated directly (1):
- NEMP1: involved in, IEA

Genes annotated directly: involved in, IBA (4):
TOR1A, TMEM43, TOR1B, LOC417192

Further genes annotated to more specific terms (17):
- AKAP8L (A-kinase anchoring protein 8 like)
- ANKLE2 (ankyrin repeat and LEM domain containing 2)
- BROX (BRO1 domain and CAAX motif containing)
- CHMP1B (charged multivesicular body protein 1B)
- CHMP2A (charged multivesicular body protein 2A)
- CHMP2B (charged multivesicular body protein 2B)
- CHMP3 (charged multivesicular body protein 3)
- CHMP4B (charged multivesicular body protein 4B)
- CHMP4C (charged multivesicular body protein 4C)
- CHMP5 (charged multivesicular body protein 5)
- CHMP6 (charged multivesicular body protein 6)
- CHMP7 (charged multivesicular body protein 7)
- GAPDH (glyceraldehyde-3-phosphate dehydrogenase)
- LEMD2 (LEM domain containing 2)
- LEMD3 (LEM domain containing 3)
- SPAST (spastin)
- TARDBP (TAR DNA binding protein)

GO term: nuclear membrane organization
A process that is carried out at the cellular level which results in the assembly, arrangement of constituent parts, or disassembly of the nuclear inner or outer membrane.
Identifier: GO:0071763
Synonyms: nuclear membrane organisation
Parent terms: is a membrane organization; part of nuclear envelope organization
Child terms with annotated genes: nuclear membrane fusion (1); nuclear membrane reassembly (14); nuclear membrane disassembly (1); nuclear inner membrane organization (1); mitotic nuclear membrane organization (2)
